Organism: Homo sapiens
Source: MSigDB 2026.2.Hs, WikiPathways

Members (55):
- ABL1 (ABL proto-oncogene 1, non-receptor tyrosine kinase)
- ACTL6A (actin like 6A)
- APAF1 (apoptotic peptidase activating factor 1)
- ATF2 (activating transcription factor 2)
- ATM (ATM serine/threonine kinase)
- ATR (ATR checkpoint kinase)
- BAK1 (BCL2 antagonist/killer 1)
- BAX (BCL2 associated X, apoptosis regulator)
- BID (BH3 interacting domain death agonist)
- BLM (BLM RecQ like helicase)
- BRCA1 (BRCA1 DNA repair associated)
- BRCA2 (BRCA2 DNA repair associated)
- CASP3 (caspase 3)
- CASP9 (caspase 9)
- CDC25C (cell division cycle 25C)
- CDK5 (cyclin dependent kinase 5)
- CDKN2A (cyclin dependent kinase inhibitor 2A)
- CHEK1 (checkpoint kinase 1)
- CHEK2 (checkpoint kinase 2)
- DCLRE1C (DNA cross-link repair 1C)
- E2F1 (E2F transcription factor 1)
- EXO1 (exonuclease 1)
- FANCD2 (FA complementation group D2)
- H2AX (H2A.X variant histone)
- HSF1 (heat shock transcription factor 1)
- KAT5 (lysine acetyltransferase 5)
- LATS1 (large tumor suppressor kinase 1)
- MCPH1 (microcephalin 1)
- MDC1 (mediator of DNA damage checkpoint 1)
- MDM2 (MDM2 proto-oncogene)
- MRE11 (MRE11 double strand break repair nuclease)
- NABP2 (nucleic acid binding protein 2)
- NBN (nibrin)
- PARP1 (poly(ADP-ribose) polymerase 1)
- PCNA (proliferating cell nuclear antigen)
- PRKDC (protein kinase, DNA-activated, catalytic subunit)
- RAD17 (RAD17 checkpoint clamp loader component)
- RAD50 (RAD50 double strand break repair protein)
- RAD51 (RAD51 recombinase)
- RAD52 (RAD52 DNA repair protein)
- RAD9A (RAD9 checkpoint clamp component A)
- RASSF1 (Ras association domain family member 1)
- RIF1 (replication timing regulatory factor 1)
- RNF8 (ring finger protein 8)
- SMC1A (structural maintenance of chromosomes 1A)
- SMC3 (structural maintenance of chromosomes 3)
- STK3 (serine/threonine kinase 3)
- TERF2 (telomeric repeat binding factor 2)
- TP53 (tumor protein p53)
- TP53BP1 (tumor protein p53 binding protein 1)
- TP73 (tumor protein p73)
- TRAF6 (TNF receptor associated factor 6)
- TRIM28 (tripartite motif containing 28)
- UPF1 (UPF1 RNA helicase and ATPase)
- YAP1 (Yes1 associated transcriptional regulator)

Set: WP_DNA_IR_DOUBLE_STRAND_BREAKS_AND_CELLULAR_RESPONSE_VIA_ATM
DNA IR double strand breaks and cellular response via ATM
Exact source: WP3959
